Organism: Homo sapiens
Source: miEAA, HMDD precursor

microRNAs (34):
hsa-mir-1288, hsa-mir-155, hsa-mir-520c, hsa-mir-1237, hsa-mir-107, hsa-mir-625, hsa-mir-200b, hsa-mir-129-1, hsa-mir-146a, hsa-mir-484, hsa-mir-130b, hsa-mir-15a, hsa-mir-129-2, hsa-mir-331, hsa-mir-423, hsa-mir-608, hsa-mir-150, hsa-mir-34a, hsa-mir-1207, hsa-mir-143, hsa-mir-122, hsa-mir-523, hsa-mir-33a, hsa-mir-182, hsa-mir-375,
hsa-mir-144, hsa-mir-379, hsa-mir-222, hsa-mir-197, hsa-mir-140, hsa-mir-221, hsa-mir-33b, hsa-mir-27b, hsa-mir-142

microRNA set: Metabolic Syndrome
